MCV - raised
Homo sapiens, DisGeNET, all sources

UMLS: C0302845
Class: Finding

Score 0.1 to 0.3 (12):
CBLIF HBB KCNN4 RPL5 RPL11 RPS7 RPS24 SLC35A2 KIF23 ABCB6 MMADHC ANKRD11
